Immunoglobulin-like domain
Homo sapiens, Harmonizome dataset InterPro Predicted Protein Domain Annotations

Link: https://www.ebi.ac.uk/interpro/entry/IPR007110
Set type: protein domain
Association: protein-protein domain associations by sequence similarity to domain signatures
Measurement: association by computational motif search

Genes (426):
A1BG, ADAMTSL1, ADAMTSL3, ADGRA2, ADGRA3, ADGRF5, AGER, ALCAM, ALPK2, ALPK3, AMIGO1, AMIGO2, AMIGO3, AXL, AZGP1, B2M, BCAM, BCAN, BOC, BSG, BTLA, BTN1A1, BTN2A1, BTN2A2, BTN3A1,
BTN3A2, BTN3A3, BTNL2, BTNL3, BTNL8, BTNL9, CADM1, CADM2, CADM3, CADM4, CCDC141, CD101, CD19, CD1A, CD1B, CD1C, CD1D, CD1E, CD200, CD200R1, CD200R1L, CD22, CD226, CD244, CD274,
CD276, CD300A, CD300C, CD300E, CD300LB, CD300LD, CD300LF, CD300LG, CD33, CD4, CD47, CD48, CD7, CD79A, CD79B, CD80, CD83, CD84, CD86, CD8A, CD8B, CD96, CDON, CEACAM1, CEACAM16,
CEACAM20, CEACAM21, CEACAM4, CEACAM5, CEACAM6, CEACAM7, CEACAM8, CHL1, CILP, CILP2, CLMP, CNTFR, CNTN1, CNTN2, CNTN3, CNTN4, CNTN5, CNTN6, CRTAM, CSF1R, CXADR, DCC, DSCAM, DSCAML1, EMB,
ERMAP, ESAM, F11R, FCAMR, FCER1A, FCGR1A, FCGR1BP, FCGR2A, FCGR2B, FCGR2C, FCGR3A, FCGR3B, FCGRT, FCRL1, FCRL2, FCRL3, FCRL4, FCRL5, FCRL6, FCRLA, FCRLB, FGFR1, FGFR2, FGFR3, FGFR4,
FGFRL1, FLT1, FLT3, FLT4, FSTL4, FSTL5, GPA33, HAPLN1, HAPLN2, HAPLN3, HAPLN4, HAVCR1, HAVCR2, HEPACAM, HEPACAM2, HFE, HHLA2, HLA-A, HLA-B, HLA-C, HLA-DMB, HLA-DOA, HLA-DOB, HLA-DPA1, HLA-DPB1,
HLA-DQA2, HLA-DQB1, HLA-DQB2, HLA-DRA, HLA-DRB1, HLA-DRB3, HLA-DRB4, HLA-DRB5, HLA-E, HLA-F, HLA-G, HMCN1, HSPG2, ICAM3, ICAM5, IGDCC3, IGDCC4, IGFBP7, IGFBPL1, IGFN1, IGLL1, IGLL5, IGLON5, IGSF1, IGSF10,
IGSF11, IGSF21, IGSF22, IGSF23, IGSF3, IGSF5, IGSF6, IGSF8, IGSF9, IGSF9B, IL11RA, IL12B, IL18BP, IL18R1, IL18RAP, IL1R1, IL1R2, IL1RAP, IL1RAPL1, IL1RAPL2, IL33R, IL36R, IL6R, ISLR, ISLR2,
JAM2, JAM3, JAML, KALRN, KAZALD1, KDR, KIRREL1, KIRREL2, KIRREL3, KIT, L1CAM, LAG3, LEPR, LILRA1, LILRA2, LILRA3, LILRA4, LILRB1, LILRB3, LILRB4, LILRB5, LINGO1, LINGO2, LINGO3, LINGO4,
LOC100509457, LOC102723996, LOC102725035, LRFN1, LRFN2, LRFN3, LRFN4, LRFN5, LRIG1, LRIG2, LRIG3, LRIT1, LRIT2, LRIT3, LRRC24, LRRC4, LRRC4B, LRRC4C, LRRN1, LRRN2, LRRN3, LSAMP, LSR, LY6G6F, LY9,
MADCAM1, MAG, MALT1, MCAM, MDGA1, MDGA2, MERTK, MFAP3, MFAP3L, MICA, MICB, MMP23B, MOG, MPZ, MPZL1, MPZL2, MPZL3, MR1, MUSK, MXRA5, MXRA8, MYBPC1, MYBPC2, MYBPC3, MYBPH,
MYBPHL, MYLK, MYOM1, MYOM2, MYOM3, MYOT, MYPN, NCAM1, NCAM2, NCAN, NCR2, NCR3, NCR3LG1, NECTIN1, NECTIN2, NECTIN3, NECTIN4, NEGR1, NEO1, NEXN, NFASC, NPHS1, NPTN, NRCAM, NRG1,
NRG2, NTM, NTRK1, NTRK2, NTRK3, OBSCN, OBSL1, OPCML, PALLD, PAPLN, PDCD1, PDCD1LG2, PDGFRA, PDGFRB, PDGFRL, PECAM1, PIGR, PILRA, PILRB, PRTG, PSG1, PSG11, PSG2, PSG3, PSG4,
PSG5, PSG6, PSG7, PSG8, PSG9, PTGFRN, PTK7, PTPRD, PTPRF, PTPRK, PTPRM, PTPRS, PTPRT, PVR, PXDN, PXDNL, ROBO1, ROBO2, ROBO3, ROBO4, ROR1, ROR2, SCN2B, SCN3B, SCN4B,
SDK1, SDK2, SEMA3A, SEMA3B, SEMA3C, SEMA3D, SEMA3E, SEMA3F, SEMA3G, SEMA4C, SEMA4D, SEMA4G, SEMA7A, SIGIRR, SIGLEC1, SIGLEC10, SIGLEC11, SIGLEC12, SIGLEC14, SIGLEC15, SIGLEC5, SIGLEC6, SIGLEC7, SIGLEC8, SIGLEC9,
SIRPA, SIRPB1, SIRPB2, SIRPD, SIRPG, SLAMF1, SLAMF6, SLAMF7, SLAMF8, SLAMF9, SNHG28, SPEG, TAPBP, TAPBPL, TEK, THY1, TIGIT, TIMD4, TMEM25, TMEM81, TMIGD1, TMIGD2, TREML2, TREML4, TRIO,
TTN, TYRO3, UNC5A, UNC5B, UNC5C, UNC5D, VCAM1, VCAN, VPREB1, VPREB3, VSIG1, VSIG10, VSIG10L, VSIG2, VSIG4, VSIR, VSTM1, VSTM2A, VSTM2B, VSTM2L, VSTM4, VTCN1, WFIKKN1, WFIKKN2, ZPBP,
ZPBP2
